PMC8770369-10157 2021 2135 MOESM1 ESM.docx-2-RET RET
Homo sapiens, Enrichr library Rummagene kinases

Study: PMC8770369
Set type: gene sets mined from supplementary tables of open-access papers
Resource: https://rummagene.com/

Genes (19):
ROBO2 RPGRIP1L SALL1 SARS2 SCLT1 SDCCAG8 SEC61A1 SIX1 SIX2 SIX5 SLC20A1 SLIT2 SON SOX11 SOX17 SOX9 SPRY1 SRGAP1 SUFU
